# Overt Hypothyroidism, Primary

Organism: Homo sapiens
Source: Enrichr library Elsevier Pathway Collection
Set type: genes taking part in a curated pathway
Resource: http://www.transgene.ru/disease-pathways/

Genes (33):
- AKT1 (AKT serine/threonine kinase 1)
- ADCY3 (adenylate cyclase 3)
- PIK3CA (phosphatidylinositol-4,5-bisphosphate 3-kinase catalytic subunit alpha)
- GNAS (GNAS complex locus)
- ADCY2 (adenylate cyclase 2)
- JAK2 (Janus kinase 2)
- MAP2K2 (mitogen-activated protein kinase kinase 2)
- CREB1 (cAMP responsive element binding protein 1)
- JAK1 (Janus kinase 1)
- MAPK1 (mitogen-activated protein kinase 1)
- GNAQ (G protein subunit alpha q)
- GNAO1 (G protein subunit alpha o1)
- TG (thyroglobulin)
- CGA (glycoprotein hormones, alpha polypeptide)
- STAT3 (signal transducer and activator of transcription 3)
- PLCB1 (phospholipase C beta 1)
- GNA13 (G protein subunit alpha 13)
- RAP1A (RAP1A, member of RAS oncogene family)
- GNA12 (G protein subunit alpha 12)
- TPO (thyroid peroxidase)
- MAPK3 (mitogen-activated protein kinase 3)
- NKX2-1 (NK2 homeobox 1)
- SLC5A5 (solute carrier family 5 member 5)
- PDPK1 (3-phosphoinositide dependent protein kinase 1)
- BRAF (B-Raf proto-oncogene, serine/threonine kinase)
- RAPGEF3 (Rap guanine nucleotide exchange factor 3)
- ITPR1 (inositol 1,4,5-trisphosphate receptor type 1)
- MAP2K1 (mitogen-activated protein kinase kinase 1)
- TSHB (thyroid stimulating hormone subunit beta)
- RAF1 (Raf-1 proto-oncogene, serine/threonine kinase)
- TSHR (thyroid stimulating hormone receptor)
- GNA11 (G protein subunit alpha 11)
- AKAP3 (A-kinase anchoring protein 3)
